# Cornelia de Lange syndrome 6

Organism: Xenopus laevis
Source: Alliance of Genome Resources disease annotations
Evidence codes: IEA electronic annotation

A Cornelia de Lange syndrome characterized by malformations affecting multiple systems that has material basis in heterozygous mutation in the BRD4 gene on chromosome 19p13.

Associated genes (2):
- brd4.L (bromodomain containing 4 L homeolog): implicated via orthology, IEA based on BRD4 (Hsa)
- brd4.S (bromodomain containing 4 S homeolog): implicated via orthology, IEA based on BRD4 (Hsa)

Identifier: DOID:0060970
Synonyms: CDLS6
Parent terms: is a autosomal dominant disease; is a Cornelia de Lange syndrome
